# Plant_cuticle

Organism: Homo sapiens
Source: Enrichr library Jensen TISSUES
Set type: genes or proteins expressed in a tissue or cell type
Resource: http://tissues.jensenlab.org/

Genes (10):
ACSL4, COQ7, EGLN2, FA2H, GFM1, H19, LIPK, NRG2, PEX1, RNF20
